ATF1 (activating transcription factor 1)
Homo sapiens, ChEA3 tissue library, pancreas

Content: genes co-expressed with the factor in samples of this tissue

Co-expressed genes (300):
TMEM126B, LZIC, ACADM, NSL1, RNF2, DNAJC8, LYRM1, RPL22, IFTAP, MED4, PPP2R3C, PUS3, ACTR10, MAGOH, METTL18, RPA2, CENPS, RLIG1, GGPS1, NDUFAF1, PARK7, PRPF18, CHMP5, ATG4C, LYPLAL1,
LCMT1, ARPC3, ZFAND6, ARL14EP, ATP5MG, NARS2, TIMM9, ZNF22, ABRAXAS2, ALKBH3, PHYH, RPS15A, THAP1, SPCS2, SARNP, THOC7, RPS25, RPL11, DPH5, TMEM186, HPF1, RNLS, RPS13, RTRAF, ETFA,
RPF1, GPN3, TMEM218, SNAPC5, COMMD8, LYSET, GTF3A, TMEM126A, NUDT7, MRPS31, RWDD3, TTC4, CMAS, DCK, GLOD4, TGDS, MFAP1, RABIF, RPL36AL, C10orf88, UCHL3, ETFRF1, ARL3, FDXACB1, SCP2,
FDX1, TMEM50A, CDADC1, ZNF32, BLOC1S5, SUCLA2, RAB4A, GTF2F2, NUFIP1, COX20, CUTC, CNIH1, THAP2, SKIC8, MRPL46, COQ5, SNAPIN, PCNP, DERA, NFYB, RTCA, LYSMD2, VPS29, SNX16, POMP,
PPCS, SAP18, VDAC2, ZCWPW2, PFDN5, PRDX3, ERH, TRIP4, RSL24D1, LACTB2, BRMS1L, SNX3, CWC15, SVBP, MZT1, PDCD10, TAF12, RPP30, FTH1, WASHC3, UBE2N, IDH3A, SDHAF2, UFSP2, PIGK,
GTF2B, SNRPF, GABARAPL2, BRK1, UBE2B, FUNDC1, COMMD6, POLR3GL, EIF3H, MRPS14, FPGT, DPH3, MINPP1, MTHFS, KYAT3, EEF1AKMT2, RPS17, NT5DC1, PFDN2, COPZ1, ZNF143, THYN1, RPL6, HIRIP3, ATG5,
RPL41, PIP4P2, ZFAND1, COX16, REXO2, VAMP4, SELENOF, RPL21, RMND1, TRIAP1, SMNDC1, GNG10, ZMYND12, C11orf58, ZNF684, KBTBD3, ARPC5, RXYLT1, ABRACL, RBM7, CDC26, CSTF3, ZMAT2, MKKS, UQCC6,
SENP8, C1orf50, PIGF, MICU2, TIPRL, EEF1AKMT1, EMC2, NUBP1, CISD1, NDUFA12, PPA1, HTATIP2, CHCHD1, RALA, PDCL3, VCF1, PIERCE2, NOAZFP, ESD, PIGV, HIKESHI, ELP4, GPR137B, UCHL5, RPS27A,
GTF2A2, TYW3, SRP14, C1orf52, CDC73, NACA, GPR19, ATP5MC2, SPRYD7, CREM, DSTNP2, NSUN3, COX7C, NDUFAB1, GON7, RPL7, NSMCE1, SMIM15, CAMTA1, DORIP1, ASF1A, UBA52, ARV1, EIF2B3, LAMTOR1,
ATP5PB, MPHOSPH6, METTL4, ZCRB1, C11orf98, PIR, OSTF1, CCDC59, SUMO2, ARL6, MRPL24, RPL24, MED8, TRMT1L, MRPS35, COQ7, RPL32P29, TMLHE, CIAO2A, TIPIN, LRIF1, NDUFB10, ACTR6, TIMM22, HDDC2,
MRPL17, LIPT1, TOMM22, RPS26, CWC27, FABP5, TMEM9B, ZNF174, NOP10, GGACT, BTF3L4, UQCRC2, CLP1, MTX2, DYNC1LI1, ADK, C8orf76, PIGBOS1, CHMP4A, CAAP1, TMEM258, ENOPH1, KRT10-AS1, CRADD, MEAF6,
HEBP1, UMAD1, POLR2K, RPL14, SYF2, TMEM183A, VTI1B, TXNDC9, TMBIM4, RPS12, UBE2V2, NUDT15, PSMC6, BCAS2, EI24, PSMA1, NDUFS4, COMMD3, PRPF38A, COX7A2L, SDHC, UQCRH, ATPAF1, LSM6, MTRES1
